Organism: Bos taurus
Source: Gene Ontology annotations
Aspect: biological process
Evidence codes: IEA electronic annotation

Genes annotated directly (3):
- A0AAF6ZDH4: involved in, IEA
- PMAIP1 (phorbol-12-myristate-13-acetate-induced protein 1): involved in, IEA
- THBS1 (thrombospondin 1): involved in, IEA

GO term: positive regulation of extrinsic apoptotic signaling pathway via death domain receptors
Any process that activates or increases the frequency, rate or extent of extrinsic apoptotic signaling pathway via death domain receptors.
Identifier: GO:1902043
Synonyms: up regulation of extrinsic apoptotic signaling pathway via death domain receptors; up-regulation of extrinsic apoptotic signaling pathway via death domain receptors; upregulation of extrinsic apoptotic signaling pathway via death domain receptors
Parent terms: is a regulation of extrinsic apoptotic signaling pathway via death domain receptors; is a positive regulation of extrinsic apoptotic signaling pathway
Regulates: positively regulates extrinsic apoptotic signaling pathway via death domain receptors
